# PMC7772531-mmc1.xlsx-DOWN LGG - UP GBM-Unnamed 8

Organism: Homo sapiens
Source: Enrichr library Rummagene signatures
Set type: gene sets mined from supplementary tables of open-access papers
Resource: https://rummagene.com/

Labelled up (16):
- BCL3 (BCL3 transcription coactivator)
- CCL2 (C-C motif chemokine ligand 2)
- CREB3L2 (cAMP responsive element binding protein 3 like 2)
- CSF1 (colony stimulating factor 1)
- CX3CL1 (C-X3-C motif chemokine ligand 1)
- FOS (Fos proto-oncogene, AP-1 transcription factor subunit)
- IL1B (interleukin 1 beta)
- IL6 (interleukin 6)
- JUN (Jun proto-oncogene, AP-1 transcription factor subunit)
- LIF (LIF interleukin 6 family cytokine)
- MAPK10 (mitogen-activated protein kinase 10)
- MMP14 (matrix metallopeptidase 14)
- PTGS2 (prostaglandin-endoperoxide synthase 2)
- SOCS3 (suppressor of cytokine signaling 3)
- TNFRSF1B (TNF receptor superfamily member 1B)
- VCAM1 (vascular cell adhesion molecule 1)

Study: PMC7772531
